Organism: Homo sapiens
Source: ChEA3 tissue library, lymphatic
Content: genes co-expressed with the factor in samples of this tissue

Co-expressed genes (300):
PTPN23, CIZ1, CNOT3, LDB1, ZNF653, TGFB1, INO80B, FXR2, ATP6V0C, MARK4, FUBP3, MAP7D1, NOM1, RNF220, MFSD12, MEN1, EVI5L, PTPRA, SLC35D2, NELFB, GSK3A, PLCG1, DAZAP1, TLE5, CLASRP,
TBC1D10B, CTB-50L17.10, FAM219A, CCDC61, MAP3K10, DLST, PPP6R1, PPAN, RP11-343C2.11, ZNF213, SCRIB, LRRC24, ZNF517, CC2D1A, RUSF1, SCAF1, SAFB2, PPP1R3F, UBE2M, XAB2, POLRMT, SLC2A4RG, LMTK3, ATN1, LEMD2,
MAPKAPK2, KAT8, NOP9, MACO1, EPN1, STX4, SUPT6H, PRCC, GMEB2, ANXA11, TRIM28, CCDC92, RNF31, PEX14, CAST, SH3BP5L, KCTD5, FZR1, PTOV1, INO80E, HNRNPUL2-BSCL2, IFFO1, CNNM3, LSM14B, RANGAP1,
KMT2B, RPL28, FKBP8, RAB11FIP3, ZNF444, UBE2Q1, IFT54, UPF1, XPNPEP2, CCDC154, ANKS6, NCOR2, ANKRD11, GNB2, ZC3H18, FBRSL1, DEAF1, VASP, UBE2Z, PELP1, CACTIN, TUT1, U2AF2, LRSAM1, MTA2,
CEP164, CSNK1G2, MBD2, PHRF1, DDX54, CIC, UBXN6, USP11, ADCK2, ACTR5, ZNF513, CCDC9, OVGP1, AKAP8, CHD3, NCOA5, ZDHHC7, CCDC124, MIR1199, DDX24, TBKBP1, KRABD3, HCN2, PPP6R2, DDX51,
PDCD7, RRBP1, TRAV8-2, MLLT1, CD81, LZTR1, SMPD1, DDRGK1, ZNF76, MAPRE3, SHARPIN, SYN1, MAP3K11, TBC1D9B, RPS16, DCAF15, SMARCA4, DHX37, MINK1, FMNL1, MAP3K3, CHERP, AKAP8L, CORO2B, DYRK1B,
HHAT, SPTBN5, TRAV16, PABPN1, UBQLN4, LRRC23, ARHGEF2, ZNF696, PSD, CDAN1, METTL9, FGF16, MMP17, UBTF, SLC29A2, FBRS, PAF1, ANKZF1, SH3GL1, RASGRP2, SAFB, DBN1, NAP1L1, C11orf68, RANBP10,
BAP1, TOP1MT, ATRIP, RUFY1, MYPOP, IPO13, CCAR2, SMYD5, STIMATE-MUSTN1, RNF130, UNC45B, TJAP1, ACIN1, C8orf58, POLR3D, GIGYF1, PFN4, EIF4G1, SPINDOC, BCL9L, SF3B2, CLPTM1L, PTPRN, MEF2D, UBE2J2,
TFAP4, C11orf52, LIX1L, SLC15A3, CCDC78, PAN2, STK32C, MAN1B1, ATP13A1, TMEM255A, TM9SF3, ASIP, HPCAL1, SEPTIN9, MGAT4B, SH3GL1P3, USP19, EFHB, ABL1, ATAD3A, BEX1, DNM2, C3, ZBTB12, SNAPC4,
TDRD7, FBH1, PACS1, RABL6, GPX4, RNPEPL1, RNF19B, FGFRL1, PABPN1L, INPP5E, THPO, TH, EIF2D, RP11-296A16.1, EPO, ZNF833P, SCNN1D, GAL3ST1, ADAMTSL5, LRRC56, MYL2, AMPD1, RRP36, PPP1R12C, MSANTD3-TMEFF1,
IGHV5-51, SSRP1, SREBF2, VAV2, RASGEF1C, ZNF239, CTD-2369P2.10, RP5-874C20.8, SART1, PES1, CCDC136, DEFB124, WIZ, S100A6, CNTROB, GATAD2A, PGC, KHDRBS1, FRMPD4, CFAP46, SPATA18, IGLV8-61, ENTREP3, RP11-497J7.2, FAM120A,
INMT-MINDY4, CTU1, RP11-730G20.2, KDM5C, KCNQ4, FCN3, HMG20B, DHX34, ACHE, MED24, ZNF282, RP11-146E13.5, ST3GAL4, PHF2, SIPA1, PARP6, CARMIL3, PRMT1, TRIM11, RTEL1-TNFRSF6B, ZFAND3, CAPRIN2, FOXO3B, TMEM51, GNB1

Transcription factor: ZNF777 (zinc finger protein 777)
